microRNA set: GO0048515 spermatid differentiation
Species: Homo sapiens
Database: miEAA, miRWalk GO mature

microRNAs (11):
- hsa-miR-1-3p
- hsa-miR-122-5p
- hsa-miR-148b-3p
- hsa-miR-18a-3p
- hsa-miR-218-5p
- hsa-miR-26b-5p
- hsa-miR-296-5p
- hsa-miR-30a-5p
- hsa-miR-33a-5p
- hsa-miR-365a-3p
- hsa-miR-504-5p
